# Meckel syndrome 13

Organism: Xenopus laevis
Source: Alliance of Genome Resources disease annotations
Evidence codes: IEA electronic annotation

A Meckel syndrome that is characterized by occipital encephalocele, polydactyly, polycystic kidneys, micrognathia, contractures, and perinatal lethality and that has material basis in homozygous or compound heterozygous mutation in the TMEM107 gene on chromosome 17p13.

Associated genes (1):
- tmem107.L (transmembrane protein 107 L homeolog): implicated via orthology, IEA based on TMEM107 (Hsa)

Identifier: DOID:0080253
Synonyms: Meckel syndrome, type 13; MKS13
Parent terms: is a autosomal recessive disease; is a Meckel syndrome; is a polycystic kidney disease; is a polydactyly; is a Encephalocele
